# velocity of movement variant

Organism: Caenorhabditis elegans
Source: WormBase phenotype annotations

Animals exhibit variations in the net velocity of an animal, that is, the maximum distance an animal traverses over an extended period of time, from that observed for control animals.

Genes whose perturbation gives this phenotype (18):
- nhr-95 (Nuclear Hormone Receptor family): (allele) WBPaper00043908
- gpa-10 (Guanine nucleotide-binding protein alpha-10 subunit): (allele) WBPaper00043908
- frh-1 (Frataxin, mitochondrial): (RNAi) WBPaper00041842
- plp-1 (Transcriptional activator plp-1): (allele) WBPaper00046541
- tbh-1 (Tyramine beta-hydroxylase): (allele) WBPaper00043908
- asp-9 (Peptidase A1 domain-containing protein): (allele) WBPaper00043908
- npr-7 (G-protein coupled receptors family 1 profile domain-containing protein): (allele) WBPaper00043908
- ser-6 (G-protein coupled receptors family 1 profile domain-containing protein): (allele) WBPaper00043908
- Y39B6A.87: (allele) WBPaper00043908
- egl-42: (allele) WBPaper00043908
- daf-2 (Insulin-like receptor subunit beta;Protein kinase domain-containing protein;receptor protein-tyrosine kinase): (allele) WBPaper00048847
- odr-3 (Guanine nucleotide-binding protein alpha-17 subunit): (allele) WBPaper00043908
- unc-9 (Innexin;Innexin unc-9): (RNAi) WBPaper00027055
- tyra-2 (Tyramine receptor tyra-2): (allele) WBPaper00043908
- trpl-5 (Ion_trans domain-containing protein): (allele) WBPaper00043908
- ins-22 (putative insulin-like peptide alpha-type 2): (allele) WBPaper00043908
- zyg-9 (Zygote defective protein 9): (allele) WBPaper00043908
- dop-1 (Dopamine receptor 1): (allele) WBPaper00043908

Further genes annotated to more specific terms (290):
21ur-11728, 21ur-13027, 21ur-14100, 21ur-14233, 21ur-2262, 21ur-4260, 21ur-4646, 21ur-5158, 21ur-7268, 21ur-8078, acc-4, acd-2, acd-5, acr-10, acr-11, acr-12, acr-15, acr-18, acr-19, acr-2, acr-21, acr-23, acr-3, acr-6, acr-7,
acr-9, apb-1, asic-1, asic-2, bas-1, basl-1, C01G10.20, C02D4.9, C15C8.6, C15C8.8, C25D7.19, C27H5.10, C27H5.9, C29E6.8, C38D9.2, cat-2, cat-4, cdc-7, chup-1, daf-3, daf-5, daf-7, dat-1, del-1, del-4,
del-7, del-9, delm-1, delm-2, dkf-2, dnc-1, dop-2, dop-3, dop-4, dpy-20, eat-16, egas-2, egas-3, egg-5, egl-1, egl-10, egl-11, egl-12, egl-13, egl-14, egl-15, egl-17, egl-18, egl-19, egl-2,
egl-20, egl-21, egl-23, egl-24, egl-27, egl-28, egl-30, egl-31, egl-32, egl-33, egl-36, egl-37, egl-4, egl-40, egl-44, egl-46, egl-47, egl-49, egl-5, egl-50, egl-6, egl-7, egl-8, egl-9, ets-10,
F53F10.9, F54E4.4, F55A8.7, flp-1, flp-10, flp-11, flp-12, flp-13, flp-16, flp-17, flp-18, flp-19, flp-20, flp-21, flp-25, flp-28, flp-3, flp-33, flp-6, flr-1, gar-2, gly-2, goa-1, gon-2, gpa-1,
gpa-11, gpa-12, gpa-13, gpa-14, gpa-15, gpa-16, gpa-17, gpa-2, gpa-3, gpa-4, gpa-5, gpa-6, gpa-7, gpa-8, gpb-2, H05L14.1, hcf-1, ins-15, ins-16, ins-18, ins-2, ins-25, ins-27, ins-28, ins-3,
ins-30, ins-31, ins-4, jnk-1, K11G12.9, lev-1, lev-8, lon-2, lov-1, M01A10.7, mctp-1, mcu-1, mec-10, mir-124, mod-1, mod-5, nca-2, nlp-1, nlp-12, nlp-14, nlp-15, nlp-17, nlp-18, nlp-2, nlp-20,
nlp-3, nlp-8, npr-1, npr-10, npr-11, npr-12, npr-13, npr-2, npr-20, npr-3, npr-4, npr-5, npr-9, nsy-1, ocr-3, ocr-4, ocrl-1, octr-1, osm-9, pdf-1, pdl-1, pezo-1, pkc-1, pmk-1, rab-3,
scc-2, sem-4, ser-1, ser-2, ser-4, ser-5, ser-7, sma-2, sma-3, snf-10, snf-11, snf-2, snf-4, snf-5, snf-6, snf-7, snf-9, sng-1, srp-8, sup-9, syg-1, syg-2, T01B6.1, T10A3.2, T10A3.5,
T14B1.1, T19A6.1, T19C4.12, T19C4.17, T19C4.19, T19C4.5, T19C4.t1, tdc-1, tom-1, tph-1, trp-1, trp-2, trp-4, trpa-1, trpa-2, trpl-2, tyra-3, unc-1, unc-10, unc-101, unc-103, unc-104, unc-105, unc-108, unc-115,
unc-116, unc-118, unc-122, unc-127, unc-14, unc-16, unc-18, unc-2, unc-26, unc-29, unc-3, unc-30, unc-31, unc-32, unc-34, unc-37, unc-38, unc-4, unc-40, unc-42, unc-44, unc-55, unc-60, unc-63, unc-68,
unc-69, unc-7, unc-75, unc-76, unc-77, unc-79, unc-8, unc-80, unc-86, unc-89, unc-98, vab-7, W07E11.1, ZK1010.t1, ZK1290.18

Identifier: WBPhenotype:0004025
Parent terms: is a activity level variant
Child terms with annotated genes: forward point velocity variant (262); centroid velocity variant (1); backward point velocity variant (273); velocity of movement decreased (5); velocity of movement increased (7)
